Organism: Mus musculus
Source: Alliance of Genome Resources curated wild-type expression
Aspect: anatomical structure

Genes expressed here (1):
- Clu (clusterin): (TS28, RNA in situ) PMID:18620027

Structure: spinal cord dorsal nucleus
Identifier: EMAPA:37635
Parent terms: part of spinal cord dorsal horn
